rno-miR-23a-3p
Rattus norvegicus, miRDB v6.0

Method: targets predicted by MirTarget, scored from 50 to 100; a score above 80 is most likely real

Predicted targets, score 80 to 90 (123):
Abhd6, Actr3, Adgrl2, Agmo, Akap11, Akap12, Ambra1, Angel2, Ankhd1, Ascc3, Atp1b3, B3galt2, B4galt4, Bltp3b, Bnip3l, Cab39, Camta1, Capn6, Casp7, Ccm2, Ccp110, Cdc40, Cep95, Cggbp1, Chst10,
Coa8, Cpsf4, Cript, Ctsrl1, Cul3, Dcun1d4, Dhx15, Dip2c, Dock7, E2f6, Eif3a, Ep400, Etaa1, Exoc3l4, Fam234b, Fmr1, Gja1, Gnpnat1, Gpr22, Gpsm1, Gpx5, Hltf, Hmgb2, Hoxd10, Inpp1,
Insyn2a, Ipmk, Isca2, Lhfpl2, Lypla1, Magohb, Marcksl1, Mdfi, Meis2, Melk, Mrc1, N4bp1, Nacc2, Ncoa6, Ndfip2, Nfe2l2, Nol4, Nsun6, Nuak2, Nus1, Pax9, Pdxp, Pik3c2a, Pkdcc, Plau,
Pnrc1, Ppp1r13b, Ppp1r3b, Ppp2r5e, Ppp4r2, Prtg, Ptp4a2, Ralb, Rasef, Rbpms2, Ripk2, Rnf146, Rrh, Sbno1, Sec14l1, Senp6, Senp7, Six4, Slc18a2, Slc7a1, Smim15, Sms, Smurf2, Snrpc, Sntg2,
Socs6, Ssr1, Stk35, Stk4, Sumf1, Swt1, Terb2, Tgif1, Tox, Tox3, Tril, Trim63, Ttc7b, Txnrd1, Ube2d1, Usp45, Usp5, Vwa3a, Wdr37, Zeb1, Zfp292, Zfp458, Zfp652

Predicted targets, score 90 to 100 (85):
Abhd18, Adgrg2, Agap1, Aldh1a2, Asah2, Auh, Azin1, Blcap, Bora, Btnl7, Ca2, Cav2, Ccdc47, Ccl28, Ccnt2, Cdh17, Cdk17, Chek1, Chuk, Cldn12, Clec1a, Csnk1g3, Ctsql2, Cxcl12, Dnajc6,
Dusp5, Ebf3, Elf2, Elf5, Entpd5, Esrp1, Etnk1, Fosb, Gxylt1, Has2, Hnf4g, Igsf8, Il6r, Klf3, Lamp1, Lpar1, Mab21l2, Map4k4, Mdfic, Myh2, Nek6, Pcdh19, Pde7a, Pdia6, Pkia,
Pla2r1, Ppif, Ppm1d, Ppp4r4, Prpf4b, Rad17, Rap1a, Robo2, Rras2, Sema6d, Serinc5, Sesn3, Sft2d1, Sowahc, Spsb4, Stat5b, Tent5a, Tfpi2, Tgfbr3, Thap12, Tmed5, Tmem168, Tmem38b, Tmpo, Tnfaip6,
Tnpo1, Uba6, Ubxn8, Uqcrfs1, Vcan, Wbp4, Zc3h13, Zfhx4, Zfp655, Zwint
